Cell type: B cell, Peritoneal fluid
Species: Homo sapiens
Database: CellMarker 2.0
Cell Ontology: CL:0000236
Papers: Mass cytometry analysis reveals a distinct immune environment in peritoneal fluid in endometriosis: a characterisation study. BMC medicine 2020 (PMID 31907005)
Tissue: Peritoneal fluid
Condition: normal

Marker genes (5):
- CD14 (CD14 molecule): experiment (PMID 31907005)
- CD24 (CD24 molecule): experiment (PMID 31907005)
- CD40 (CD40 molecule): experiment (PMID 31907005)
- HLADR: experiment (PMID 31907005)
- MS4A1 (membrane spanning 4-domains A1): reported as CD20; experiment (PMID 31907005)
